# 16341039-Table1

Organism: Homo sapiens
Source: Harmonizome dataset GeneSigDB Published Gene Signatures
Set type: PubMedID
Association: gene-PubMedID associations by PubMedID of publication reporting gene signature
Measurement: association by data aggregation

Genes (63):
FMO6P, ZFYVE26, SRSF6, NR2C1, FBXO21, H4C3, MPST, ATF6B, SGPL1, ACOX1, SLC10A1, MRPL28, RPS27A, CCND1, ZKSCAN5, MAP2K1, DDR1, MYB, NKTR, SNORD58A, GABRB1, VPS52, SEMA6C, EFNA2, RFNG,
CXCR1, HLA-DQB1, PPT2, SLC25A6, IZUMO4, CLPP, DDX17, KLRC1, RPL11, PAX5, S100A2, SRSF8, SLC35G6, CCNG2, COA1, CDH2, SEC24A, SEC62, BTN3A3, NPR2, PGK1, PIM2, FSCN2, TNFRSF10B, CCNG1,
TBC1D5, CDK8, SDK1, FLNA, RGL2, DNAJA2, EPB41, CD2AP, RXRB, CFP, EFEMP1, PREP, HP

Study: PMID:16341039
Link: http://genesigdb.org/genesigdb/signaturedetail.jsp?signatureId=16341039-Table1
